# amino acid transmembrane transport

Organism: Rattus norvegicus
Source: Gene Ontology annotations
Aspect: biological process
Evidence codes: IBA biological aspect of ancestor; IEA electronic annotation; ISO sequence orthology; ISS sequence or structural similarity

The process in which an amino acid is transported across a membrane.

Genes annotated directly (4):
- Slc38a2 (solute carrier family 38, member 2): involved in, IBA; IEA; ISO
- Slc6a18 (solute carrier family 6 member 18): acts upstream of or within, ISO
- Slc38a9 (solute carrier family 38, member 9): involved in, ISS; IBA; ISO
- Slc25a45 (solute carrier family 25, member 45): involved in, IEA; ISO

Genes annotated directly: involved in, IBA (12):
- Slc38a1 (solute carrier family 38, member 1)
- Slc38a10 (solute carrier family 38, member 10)
- Slc38a11 (solute carrier family 38, member 11)
- Slc38a3 (solute carrier family 38, member 3)
- Slc38a4 (solute carrier family 38, member 4)
- Slc38a6 (solute carrier family 38, member 6)
- Slc38a7 (solute carrier family 38, member 7)
- Slc38a8 (solute carrier family 38, member 8)
- Slc7a15 (solute carrier family 7 (cationic amino acid transporter, y+ system), member 15)
- Slc7a6 (solute carrier family 7 member 6)
- Slc7a7 (solute carrier family 7 member 7)
- Slc7a9 (solute carrier family 7 member 9)

Genes annotated directly: involved in, IEA (7):
- LOC134485876 (solute carrier family 7 member 12-like)
- Slc25a26 (solute carrier family 25 member 26)
- Slc6a1 (solute carrier family 6 member 1)
- Slc6a11 (solute carrier family 6 member 11)
- Slc7a12 (solute carrier family 7 (cationic amino acid transporter, y+ system), member 12)
- Slc7a14 (solute carrier family 7, member 14)
- Slc7a3l1 (solute carrier family 7 member 3 like 1)

Genes annotated directly: involved in, IBA; IEA (4):
- Slc7a12l1 (solute carrier family 7 (cationic amino acid transporter, y+ system), member 12 like 1)
- Slc7a13 (solute carrier family 7 member 13)
- Slc7a5 (solute carrier family 7 member 5)
- Slc7a8 (solute carrier family 7 member 8)

Further genes annotated to more specific terms (82):
- Ace2 (angiotensin converting enzyme 2)
- Arl6ip5 (ARF like GTPase 6 interacting protein 5)
- Cln3 (CLN3 lysosomal/endosomal transmembrane protein, battenin)
- Cln8 (CLN8, transmembrane ER and ERGIC protein)
- Cltrn (collectrin, amino acid transport regulator)
- Epm2a (EPM2A glucan phosphatase, laforin)
- Gfap (glial fibrillary acidic protein)
- Grik1 (glutamate ionotropic receptor kainate type subunit 1)
- Grm1 (glutamate metabotropic receptor 1)
- Kcnj10 (potassium inwardly-rectifying channel, subfamily J, member 10)
- Lrrc15 (leucine rich repeat containing 15)
- Lrrc8a (leucine rich repeat containing 8 VRAC subunit A)
- Lrrc8b (leucine rich repeat containing 8 VRAC subunit B)
- Lrrc8c (leucine rich repeat containing 8 VRAC subunit C)
- Lrrc8d (leucine rich repeat containing 8 VRAC subunit D)
- Lrrc8e (leucine rich repeat containing 8 VRAC subunit E)
- Mfsd12 (major facilitator superfamily domain containing 12)
- Nat3 (N-acetyltransferase 3)
- Nfkbie (NFKB inhibitor epsilon)
- Ntsr1 (neurotensin receptor 1)
- Prkcd (protein kinase C, delta)
- Psen1 (presenilin 1)
- Sfxn1 (sideroflexin 1)
- Sfxn2 (sideroflexin 2)
- Sfxn3 (sideroflexin 3)
- Slc11a1 (solute carrier family 11 member 1)
- Slc13a3 (solute carrier family 13 member 3)
- Slc15a4 (solute carrier family 15 member 4)
- Slc16a2 (solute carrier family 16 member 2)
- Slc17a6 (solute carrier family 17 member 6)
- Slc17a7 (solute carrier family 17 member 7)
- Slc17a8 (solute carrier family 17 member 8)
- Slc1a1 (solute carrier family 1 member 1)
- Slc1a2 (solute carrier family 1 member 2)
- Slc1a3 (solute carrier family 1 member 3)
- Slc1a4 (solute carrier family 1 member 4)
- Slc1a5 (solute carrier family 1 member 5)
- Slc1a6 (solute carrier family 1 member 6)
- Slc1a7 (solute carrier family 1 member 7)
- Slc22a2 (solute carrier family 22 member 2)
- Slc22a4 (solute carrier family 22 member 4)
- Slc25a12 (solute carrier family 25 member 12)
- Slc25a13 (solute carrier family 25 member 13)
- Slc25a15 (solute carrier family 25 member 15)
- Slc25a18 (solute carrier family 25 member 18)
- Slc25a2 (solute carrier family 25 member 2)
- Slc25a22 (solute carrier family 25 member 22)
- Slc25a29 (solute carrier family 25 member 29)
- Slc25a38 (solute carrier family 25, member 38)
- Slc36a1 (solute carrier family 36 member 1)
- Slc36a2 (solute carrier family 36 member 2)
- Slc36a3 (solute carrier family 36, member 3)
- Slc36a4 (solute carrier family 36 member 4)
- Slc38a5 (solute carrier family 38, member 5)
- Slc3a1 (solute carrier family 3 member 1)
- Slc3a2 (solute carrier family 3 member 2)
- Slc43a1 (solute carrier family 43 member 1)
- Slc43a2 (solute carrier family 43 member 2)
- Slc47a1 (solute carrier family 47 member 1)
- Slc66a1 (solute carrier family 66 member 1)
- Slc6a13 (solute carrier family 6 member 13)
- Slc6a14 (solute carrier family 6 member 14)
- Slc6a19 (solute carrier family 6 member 19)
- Slc6a20a (solute carrier family 6 member 20a)
- Slc6a20b (solute carrier family 6 member 20b)
- Slc6a5 (solute carrier family 6 member 5)
- Slc6a6 (solute carrier family 6 member 6)
- Slc6a7 (solute carrier family 6 member 7)
- Slc6a9 (solute carrier family 6 member 9)
- Slc7a1 (solute carrier family 7 member 1)
- Slc7a10 (solute carrier family 7 member 10)
- Slc7a11 (solute carrier family 7 member 11)
- Slc7a2 (solute carrier family 7 member 2)
- Slc7a3 (solute carrier family 7 member 3)
- Slc7a4 (solute carrier family 7, member 4)
- Taf7 (TATA-box binding protein associated factor 7)
- Tmem44 (transmembrane protein 44)
- Tspo2 (translocator protein 2)
- Ttyh1 (tweety family member 1)
- Ttyh2 (tweety family member 2)
- Ttyh3 (tweety family member 3)
- Ucp2 (uncoupling protein 2)

Identifier: GO:0003333
Synonyms: amino acid membrane transport
Parent terms: is a amino acid transport; is a transmembrane transport
Child terms with annotated genes: aspartate transmembrane transport (22); amino acid export across plasma membrane (2); amino acid transmembrane export from vacuole (3); vacuolar amino acid transmembrane transport (2); proline transmembrane transport (10); D-alanine transmembrane transport (1); D-serine transmembrane transport (2); amino acid import across plasma membrane (47); serine import into mitochondrion (3); L-alpha-amino acid transmembrane transport (74); asparagine transmembrane transport (2); glycine import into mitochondrion (1); basic amino acid transmembrane transport (19)
